Organism: Homo sapiens
Source: Rat Genome Database disease ontology annotations
Evidence codes: EXP inferred from experiment; IAGP association of genotype and phenotype

Genes annotated directly (1):
- C7 (complement C7): EXP from CTD; IAGP from ClinVar; IAGP from OMIM; 9 more

Disease: complement component 7 deficiency
A complement deficiency that is characterized by recurrent bacterial infections, has material basis in mutation in the C7 gene.
Identifier: DOID:0060300
Synonyms: C7D; C7 deficiency; C7-RELATED CONDITION; C7-RELATED DISORDERS
Parent terms: is a complement deficiency
